Organism: Mus musculus
Source: MSigDB 2026.2.Mm, Mammalian Phenotype Ontology

Members (22):
Arnt, Chm, Dlx3, Dnajb6, Erf, Esrrb, Fgfr2, Gcm1, Mapk14, Naa10, Ncoa6, Nodal, Peg10, Pnpla6, Slc34a2, Slc8a1, Spint1, Tfap2c, Tmed2, Xist, Zfp36l1, Zfp568

Gene list: MP_ABSENT_PLACENTAL_LABYRINTH
absence of the structure where embryonic blood vessels are surrounded by trophoblast cells and maternal blood
Exact source: MP:0003403
